Relations of Homo sapiens YBX1 in curated interaction databases, through Pathway Commons (part 1 of 2)

YBX1 interacts with AAR2 (BioGRID) [PMID 28515276]; ABCF2 (IntAct) [PMID 25497084]; ABT1 (BioGRID) [PMID 33961781]; ACD (BIND) [PMID 15750632]; ACE2 (BioGRID) [PMID 36057605]; ACO1 (IntAct) [PMID 25497084]; ACTA1 (IntAct) [PMID 26184334]; ACTA2 (BioGRID) [PMID 22619371]; ACTB (IntAct/BioGRID) [PMID 15047060, 35831314]; ACTC1 (BioGRID) [PMID 30890647]; ACTN4 (IntAct/BioGRID) [PMID 25497084, 35831314]; ADAR (IntAct) [PMID 22810585]; AGO1 (IntAct/BioGRID) [PMID 17932509, 25497084, 33961781]; AGO2 (IntAct/BioGRID) [PMID 17932509, 25497084, 25681748, 35831314]; AGO4 (IntAct/BioGRID) [PMID 19167051]; AGR2 (BioGRID) [PMID 30575818]; AHCY (IntAct) [PMID 28877994]; AKAP8 (IntAct) [PMID 23986595]; AKT1 (BIND/BioGRID/HPRD) [PMID 15806160, 16354698]; ALDH1B1 (BioGRID) [PMID 35831314]; ALYREF (IntAct/BioGRID) [PMID 22939629, 25497084]; AMOTL1 (HPRD) [PMID 16055720]; ANKRD2 (BioGRID/HPRD) [PMID 15136035]; ANLN (BioGRID) [PMID 31586073]; ANXA1 (IntAct) [PMID 15047060].
YBX1 interacts with ANXA2 (IntAct) [PMID 15047060]; ANXA6 (IntAct) [PMID 15047060]; AP2A2 (BioGRID) [PMID 26343856]; AP2B1 (BioGRID) [PMID 34079125]; APBB1 (BioGRID) [PMID 16055720]; APC2 (IntAct) [PMID 22118625]; APEX1 (IntAct/BioGRID) [PMID 20856196, 28986522]; API5 (BioGRID) [PMID 27684187]; APLF (IntAct) [PMID 22118625]; APOB (IntAct) [PMID 23986595]; APOBEC3B (BioGRID) [PMID 34004371]; APOBEC3D (BioGRID) [PMID 33961781]; APOBEC3F (BioGRID) [PMID 33961781]; ARAF (BioGRID) [PMID 29777862]; ARID1A (HPRD) [PMID 16055720]; ARIH2 (BioGRID) [PMID 31253590]; ARPC1B (BioGRID) [PMID 36380368]; ARRB1 (IntAct/BioGRID) [PMID 17620599]; ARRB2 (IntAct/BioGRID) [PMID 17620599]; ASXL1 (BioGRID) [PMID 36180891]; ASXL2 (BioGRID) [PMID 36180891]; ASXL3 (BioGRID) [PMID 36180891]; ATF1 (BioGRID) [PMID 12168660, 22863883, 29884807]; ATG16L1 (BioGRID) [PMID 30196744]; ATP5F1A (IntAct) [PMID 15047060, 25497084].
YBX1 interacts with ATP5F1B (IntAct) [PMID 28892042]; ATP6V1E1 (BioGRID) [PMID 22939629]; ATXN2 (IntAct/BioGRID) [PMID 26184334, 35831314]; ATXN2L (IntAct) [PMID 23986595, 25497084, 26184334]; AURKA (BioGRID) [PMID 23443559]; AURKB (BioGRID) [PMID 31586073]; BAG1 (BioGRID) [PMID 34428256]; BAG5 (BioGRID) [PMID 32850835]; BAG6 (IntAct/BioGRID) [PMID 26496610]; BAP1 (BioGRID) [PMID 35446349]; BARD1 (BioGRID) [PMID 22990118]; BCAS2 (BioGRID) [PMID 33361760]; BHLHA15 (IntAct/BioGRID) [PMID 28514442, 33961781]; BIRC3 (BioGRID) [PMID 30948266]; BMI1 (IntAct/BioGRID) [PMID 24457600, 34316702]; BMP4 (BioGRID) [PMID 27684187]; BRCA1 (BioGRID) [PMID 22990118, 26831064]; BRD7 (BioGRID) [PMID 30940648]; BRIX1 (BioGRID) [PMID 33961781]; BTF3 (BioGRID) [PMID 33644029]; BTRC (BioGRID) [PMID 36199071]; BUB3 (BioGRID) [PMID 26343856]; C1QBP (IntAct/BioGRID) [PMID 21653829, 22118625, 23986595, 25497084, 26184334, 26344197 and 3 more]; CAD (HPRD) [PMID 16055720]; CALCOCO2 (BioGRID) [PMID 33545068].
YBX1 interacts with CALM1 (BioGRID) [PMID 15840729]; CALM2 (BioGRID) [PMID 15840729]; CALM3 (BioGRID) [PMID 15840729]; CAND1 (IntAct/BioGRID) [PMID 21145461]; CANX (IntAct) [PMID 25497084]; CAPRIN1 (BioGRID) [PMID 26343856]; CAPZB (BioGRID) [PMID 35271311]; CASC3 (IntAct) [PMID 25497084]; CASP8 (IntAct/BioGRID) [PMID 25640309]; CBX1 (IntAct/BioGRID) [PMID 26496610]; CBX6 (IntAct/BioGRID) [PMID 21282530, 33961781]; CBX8 (IntAct/BioGRID) [PMID 21282530]; CCDC180 (IntAct) [PMID 23986595]; CCDC8 (BioGRID) [PMID 24711643]; CCNF (BioGRID) [PMID 33729478, 36114006]; CD4 (IntAct) [PMID 15047060]; CDC20 (BioGRID) [PMID 26343856]; CDC5L (BioGRID) [PMID 33361760]; CDH1 (BIND) [PMID 15750632]; CDH13 (BIND) [PMID 15750632]; CDK5RAP1 (BioGRID) [PMID 35271311]; CDK9 (BioGRID) [PMID 17643375]; CENPN (BIND) [PMID 15750632]; CEP135 (IntAct) [PMID 35709258]; CEP152 (IntAct) [PMID 35709258].
YBX1 interacts with CEP192 (IntAct) [PMID 35709258]; CEP63 (IntAct) [PMID 35709258]; CFDP1 (HPRD) [PMID 16055720]; CFTR (IntAct) [PMID 29924966, 31324722, 36012204]; CHCHD10 (BioGRID) [PMID 33961781]; CHCHD2 (IntAct/BioGRID) [PMID 22118625, 33961781, 35271311]; CHCHD2P9 (IntAct) [PMID 22118625]; CHD3 (BioGRID) [PMID 28977666]; CHMP4C (BioGRID) [PMID 31586073]; CHTF18 (HPRD) [PMID 16055720]; CIT (BioGRID) [PMID 31586073]; CLTA (BioGRID) [PMID 35271311]; CMSS1 (BioGRID) [PMID 33961781]; CMTR1 (BioGRID) [PMID 30320910]; CMYA5 (IntAct) [PMID 19343720]; COPB2 (BioGRID) [PMID 35831314]; COPS5 (IntAct/BioGRID) [PMID 21145461]; COX5A (BioGRID) [PMID 26344197]; CPEB1 (IntAct/BioGRID) [PMID 35140242]; CPOX (BioGRID) [PMID 35831314]; CPSF1 (HPRD) [PMID 16055720]; CPSF6 (HPRD) [PMID 16055720]; CRB1 (IntAct) [PMID 26184334]; CRY1 (IntAct) [PMID 23133559]; CSAG2 (IntAct) [PMID 32761762].
YBX1 interacts with CSAG3 (IntAct) [PMID 32761762]; CSDE1 (IntAct/BioGRID) [PMID 25497084, 35271311, 35831314]; CSNK2A1 (IntAct/BioGRID) [PMID 22113938]; CTBP1 (IntAct) [PMID 31041561]; CTCF (BIND/BioGRID/HPRD) [PMID 10906122]; CTF1 (BIND) [PMID 15750632]; CTNNB1 (BioGRID) [PMID 27684187, 35831314]; CTTN (IntAct) [PMID 28877994]; CUL1 (IntAct/BioGRID/HPRD) [PMID 16797541, 21145461]; CUL2 (IntAct/BioGRID) [PMID 21145461]; CUL3 (IntAct/BioGRID) [PMID 21145461, 35563538]; CUL4B (IntAct/BioGRID) [PMID 21145461, 28225217]; CUL5 (IntAct) [PMID 25497084]; CUL7 (BioGRID) [PMID 24711643]; CYLD (BioGRID) [PMID 27591049]; DAP3 (IntAct/BioGRID) [PMID 22118625, 25497084, 33961781]; DBT (IntAct) [PMID 22118625]; DCAF4 (BioGRID) [PMID 37689310]; DCAF4L2 (BioGRID) [PMID 27158335]; DCP1B (IntAct) [PMID 26184334]; DDRGK1 (BioGRID) [PMID 32807901]; DDX1 (IntAct/BioGRID) [PMID 22863883, 24965446]; DDX17 (IntAct) [PMID 22118625]; DDX21 (IntAct/BioGRID) [PMID 23986595, 25497084, 33961781, 35271311]; DDX28 (IntAct) [PMID 23986595, 25497084, 28892042].
YBX1 interacts with DDX3X (IntAct/HPRD) [PMID 15047060, 16055720, 23986595, 24965446]; DDX41 (IntAct) [PMID 25920683]; DDX5 (IntAct) [PMID 15047060, 22118625]; DDX54 (BioGRID) [PMID 33961781]; DDX6 (IntAct/BioGRID) [PMID 23986595, 25497084, 26184334, 35271311]; DECR2 (BIND) [PMID 15750632]; DHRS2 (IntAct) [PMID 15047060]; DHX15 (BioGRID) [PMID 35831314]; DHX30 (IntAct/HPRD) [PMID 16055720, 23986595, 25497084]; DHX9 (IntAct/BioGRID) [PMID 21849455, 23986595, 26184334, 35271311, 35831314]; DIAPH1 (HPRD) [PMID 16055720]; DIMT1 (BioGRID) [PMID 22863883, 27684187]; DIPK2A (IntAct) [PMID 29666759]; DKC1 (BioGRID) [PMID 33961781]; DLAT (IntAct) [PMID 28892042]; DLD (IntAct) [PMID 28892042]; DLST (IntAct) [PMID 28892042]; DNAJC10 (IntAct) [PMID 25497084]; DNAJC9 (IntAct) [PMID 25497084]; DNM2 (IntAct) [PMID 23986595]; DOT1L (BioGRID) [PMID 35850772]; DUSP1 (IntAct/BioGRID) [PMID 31980649]; DUX4 (IntAct/BioGRID) [PMID 26816005]; DYNC1H1 (BioGRID) [PMID 22863883]; DYNC1I2 (BioGRID) [PMID 22863883].
YBX1 interacts with DYNC1LI2 (BioGRID) [PMID 22863883]; E4F1 (IntAct/BioGRID) [PMID 28514442, 33961781]; ECT2 (BioGRID) [PMID 31586073]; EDC3 (IntAct) [PMID 26184334]; EEF1A1 (IntAct/BioGRID) [PMID 22939629, 25497084]; EEF1B2 (IntAct) [PMID 15047060]; EEF1G (IntAct) [PMID 25497084]; EEF2 (BioGRID) [PMID 35831314]; EFTUD2 (BioGRID) [PMID 28515276]; EGFR (BioGRID) [PMID 28065597]; EIF2B2 (BioGRID) [PMID 22863883]; EIF2S1 (BioGRID) [PMID 22939629]; EIF3B (IntAct) [PMID 15047060]; EIF3C (IntAct) [PMID 15047060]; EIF3D (IntAct) [PMID 15047060]; EIF3E (IntAct) [PMID 15047060]; EIF3H (BioGRID) [PMID 32269044]; EIF3I (IntAct/BioGRID) [PMID 15047060, 26344197]; EIF3K (IntAct/BioGRID) [PMID 15047060, 22863883]; EIF3M (IntAct) [PMID 15047060]; EIF4A1 (IntAct) [PMID 23986595]; EIF4A2 (IntAct) [PMID 15047060, 25497084]; EIF4A3 (IntAct/BioGRID) [PMID 23084401, 25497084]; EIF4B (BioGRID) [PMID 35831314]; EIF4ENIF1 (IntAct) [PMID 26184334].
YBX1 interacts with ELAVL1 (IntAct/BioGRID) [PMID 25497084, 35831314]; ELAVL2 (BioGRID) [PMID 33961781]; ENO1 (IntAct) [PMID 15047060]; EP300 (IntAct/BioGRID) [PMID 20856196]; EPRS1 (BioGRID/HPRD) [PMID 16055720, 35831314]; ERAL1 (IntAct) [PMID 28892042]; ESR1 (IntAct/BioGRID) [PMID 21182205, 33731348]; EWSR1 (BioGRID) [PMID 20972445]; EXOSC9 (BioGRID) [PMID 26343856]; EZH2 (BioGRID) [PMID 24457600, 27634302, 36517590]; FAF1 (BioGRID) [PMID 28443643]; FAM120A (IntAct) [PMID 23986595, 25497084]; FAM120C (IntAct) [PMID 25497084]; FAM234A (BIND) [PMID 15750632]; FAM98A (IntAct) [PMID 25497084]; FANCD2 (BioGRID) [PMID 31180492]; FARS2 (IntAct/BioGRID) [PMID 23986595, 33961781]; FARSB (IntAct) [PMID 15047060]; FASTKD2 (IntAct/BioGRID) [PMID 28892042, 33961781]; FBL (IntAct) [PMID 22118625]; FBP1 (BioGRID) [PMID 32041737]; FBXO33 (IntAct/BioGRID/HPRD) [PMID 16797541, 24981860]; FBXO6 (BioGRID) [PMID 22268729]; FBXW11 (BioGRID) [PMID 25515538]; FBXW7 (BioGRID) [PMID 25720964].
YBX1 interacts with FERMT2 (BioGRID) [PMID 27713156, 35831314]; FGD5 (BioGRID) [PMID 33762435]; FGF13 (BioGRID) [PMID 33961781]; FGFBP1 (BioGRID) [PMID 33961781]; FKBP3 (BioGRID) [PMID 22863883]; FLOT1 (BioGRID) [PMID 22939629]; FMR1 (IntAct/HPRD) [PMID 11162447, 31413325]; FN1 (IntAct/BioGRID) [PMID 19738201]; FTSJ3 (BioGRID) [PMID 33961781]; FUS (BioGRID/HPRD) [PMID 12168660, 22863883, 29884807]; FXR1 (IntAct) [PMID 25497084]; FXR2 (IntAct) [PMID 25497084, 26184334]; FZR1 (BioGRID) [PMID 33306668]; G3BP1 (IntAct/BioGRID) [PMID 22863883, 23986595, 26184334, 26343856]; G3BP2 (IntAct) [PMID 23986595, 26184334]; GABARAP (IntAct) [PMID 20562859]; GABARAPL2 (IntAct) [PMID 20562859]; GADD45GIP1 (BioGRID) [PMID 33961781, 35271311]; GAPDH (IntAct/BioGRID) [PMID 15047060, 35831314]; GARS1 (IntAct) [PMID 25497084]; GATA4 (BioGRID) [PMID 35182466]; GEMIN4 (IntAct) [PMID 23986595]; GIGYF2 (BioGRID) [PMID 20696395]; GIT1 (BioGRID) [PMID 31868085]; GLI4 (BioGRID) [PMID 33961781].
YBX1 interacts with GLYR1 (IntAct) [PMID 25497084]; GNAI2 (IntAct) [PMID 15047060]; GNL2 (BioGRID) [PMID 33961781]; GNL3 (IntAct) [PMID 25497084]; GPC1 (BioGRID) [PMID 27576135]; GRSF1 (BioGRID) [PMID 32877691]; GSK3A (BioGRID) [PMID 27684187]; GSK3B (IntAct/BioGRID/HPRD) [PMID 16198352, 30824926]; GSPT2 (BioGRID) [PMID 33961781]; GTPBP4 (IntAct) [PMID 25497084]; GZF1 (BioGRID) [PMID 17674968]; H1-1 (BioGRID) [PMID 33961781]; H1-10 (IntAct) [PMID 25497084]; H1-2 (IntAct/BioGRID) [PMID 18258596, 23986595, 25497084, 33961781]; H1-3 (BioGRID) [PMID 33961781]; H1-4 (IntAct/BioGRID) [PMID 23986595, 33961781]; H1-5 (IntAct/BioGRID) [PMID 25497084, 33961781]; H1-6 (BioGRID) [PMID 33961781]; H1-7 (BioGRID) [PMID 33961781]; H2AB2 (BioGRID) [PMID 33961781]; H2AB3 (BioGRID) [PMID 33961781]; H2AC11 (BioGRID) [PMID 33961781]; H2AC13 (BioGRID) [PMID 33961781]; H2AC15 (BioGRID) [PMID 33961781]; H2AC16 (BioGRID) [PMID 33961781].
YBX1 interacts with H2AC17 (BioGRID) [PMID 33961781]; H2AC20 (BioGRID) [PMID 33961781]; H2AC4 (BioGRID) [PMID 27248496, 33961781]; H2AC8 (BioGRID) [PMID 27248496, 33961781]; H2AX (IntAct/BioGRID) [PMID 28514442, 33961781]; H2BC10 (IntAct) [PMID 15047060]; H2BC4 (IntAct) [PMID 15047060]; H2BC6 (IntAct) [PMID 15047060]; H2BC7 (IntAct) [PMID 15047060]; H2BC8 (IntAct) [PMID 15047060]; H4C1 (BioGRID) [PMID 27248496]; H4C11 (BioGRID) [PMID 27248496]; H4C12 (BioGRID) [PMID 27248496]; H4C13 (BioGRID) [PMID 27248496]; H4C14 (BioGRID) [PMID 27248496]; H4C15 (BioGRID) [PMID 27248496]; H4C16 (BioGRID) [PMID 27248496]; H4C2 (BioGRID) [PMID 27248496]; H4C3 (BioGRID) [PMID 27248496]; H4C4 (BioGRID) [PMID 27248496]; H4C5 (BioGRID) [PMID 27248496]; H4C6 (BioGRID) [PMID 27248496]; H4C8 (BioGRID) [PMID 27248496]; H4C9 (BioGRID) [PMID 27248496]; HABP4 (IntAct/BioGRID/HPRD) [PMID 16455055, 19523114].
YBX1 interacts with HACE1 (BioGRID) [PMID 26343856]; HADHA (IntAct) [PMID 25497084, 28892042]; HADHB (IntAct) [PMID 22118625]; HCFC1 (BioGRID) [PMID 35831314]; HDAC6 (BioGRID) [PMID 35676659]; HDLBP (IntAct/BioGRID) [PMID 23986595, 26343856]; HERC5 (BioGRID) [PMID 34147029]; HEXIM1 (BioGRID) [PMID 29845934]; HEY1 (BioGRID) [PMID 27129302]; HIF1A (BioGRID) [PMID 27320910]; HLA-C (IntAct/BioGRID) [PMID 21988832]; HNF4A (BIND) [PMID 14988562]; HNRNPA0 (IntAct) [PMID 22118625]; HNRNPA1 (IntAct/BioGRID) [PMID 15047060, 35831314]; HNRNPA2B1 (IntAct/BioGRID) [PMID 15047060, 22118625, 22863883, 22939629, 25497084, 35831314]; HNRNPAB (BioGRID) [PMID 22863883, 35831314]; HNRNPC (IntAct/BioGRID) [PMID 22118625, 25497084, 33961781]; HNRNPCL1 (IntAct/BioGRID) [PMID 22118625, 33961781]; HNRNPD (IntAct/BioGRID/HPRD) [PMID 12674497, 15047060, 26496610, 35831314]; HNRNPF (IntAct) [PMID 25497084]; HNRNPH1 (IntAct) [PMID 15047060]; HNRNPH3 (IntAct) [PMID 23986595]; HNRNPK (BIND/BioGRID/HPRD) [PMID 10809782, 16055720, 22939629]; HNRNPL (IntAct/BioGRID/HPRD) [PMID 16055720, 22118625, 25497084, 35831314]; HNRNPR (IntAct/BioGRID) [PMID 22118625, 23986595, 25497084, 35271311, 35831314].
YBX1 interacts with HNRNPU (IntAct/BioGRID/HPRD) [PMID 16055720, 22118625, 22863883, 22939629, 35271311, 35831314]; HNRNPUL1 (IntAct) [PMID 23986595, 25497084]; HNRNPUL2 (IntAct/BioGRID) [PMID 25497084, 33961781]; HOXC-AS3 (BioGRID) [PMID 35387975]; HP1BP3 (IntAct) [PMID 25497084]; HSF1 (BioGRID) [PMID 35831314, 36339263]; HSP90AA1 (IntAct) [PMID 15047060, 26184334]; HSP90AB1 (IntAct) [PMID 15047060]; HSPA1A (IntAct/BioGRID) [PMID 22939629, 25497084, 35831314]; HSPA1B (IntAct/BioGRID) [PMID 22939629, 25497084, 35831314]; HSPA5 (IntAct/BioGRID) [PMID 22939629, 28892042, 36042349]; HSPA6 (BioGRID) [PMID 35831314]; HSPA7 (BioGRID) [PMID 22939629, 35831314]; HSPA8 (IntAct/BioGRID) [PMID 15047060, 35831314]; HSPA9 (IntAct/BioGRID) [PMID 28892042, 35831314]; HSPD1 (IntAct/BioGRID) [PMID 15047060, 28892042, 35831314]; ICAM1 (BioGRID) [PMID 23463506]; IFI16 (BioGRID) [PMID 31665637]; IFIT1 (IntAct/BioGRID) [PMID 21642987]; IFIT2 (IntAct/BioGRID) [PMID 21642987]; IFIT3 (IntAct/BioGRID) [PMID 21642987]; IGF2BP1 (IntAct/BioGRID) [PMID 19029303, 22118625, 35271311]; IGF2BP2 (IntAct) [PMID 23986595, 25497084]; IGF2BP3 (IntAct/BioGRID) [PMID 25497084, 35031058, 35271311]; IGSF8 (BioGRID) [PMID 23463506].
YBX1 interacts with IL7R (BioGRID) [PMID 23151878]; ILF2 (IntAct/BioGRID) [PMID 22118625, 22863883, 23986595, 35831314]; ILF3 (IntAct/BioGRID) [PMID 23986595, 25497084, 35831314]; INS (BioGRID) [PMID 32457219]; INSIG1 (BioGRID) [PMID 32322062]; INSIG2 (BioGRID) [PMID 32322062]; IQCB1 (IntAct/BioGRID) [PMID 21565611]; IQGAP1 (BioGRID) [PMID 27684187]; IREB2 (BIND/BioGRID/HPRD) [PMID 12192037]; IRF1 (BioGRID) [PMID 21245151]; ISG15 (BioGRID) [PMID 33024031]; ITFG1 (BioGRID) [PMID 25437307]; ITGA4 (BioGRID) [PMID 22623428]; ITGAX (BIND) [PMID 15750632]; IVNS1ABP (IntAct/BioGRID) [PMID 23825951, 26184334]; JAM2 (IntAct/BioGRID) [PMID 21988832]; JUN (IntAct) [PMID 25609649]; KAT6A (BioGRID) [PMID 36180891]; KATNIP (IntAct) [PMID 26714646]; KHDRBS1 (IntAct) [PMID 31413325]; KHDRBS2 (BioGRID) [PMID 17643375]; KHSRP (IntAct) [PMID 23986595]; KIF14 (BioGRID) [PMID 31586073]; KIF20A (BioGRID) [PMID 31586073]; KIF23 (BioGRID) [PMID 31586073].
YBX1 interacts with KLHL13 (IntAct) [PMID 25497084]; KPNB1 (IntAct) [PMID 15047060]; KRAS (BioGRID) [PMID 27684187]; KRI1 (BioGRID) [PMID 33961781]; KRR1 (IntAct/BioGRID) [PMID 25497084, 33961781]; KRT8 (IntAct) [PMID 23986595]; LARP1 (IntAct/BioGRID) [PMID 23986595, 25497084, 33961781]; LARP1B (IntAct/BioGRID) [PMID 25497084, 33961781]; LARP4 (IntAct) [PMID 25497084]; LARP4B (IntAct/BioGRID) [PMID 25497084, 33961781]; LARP7 (IntAct/BioGRID) [PMID 23986595, 25497084, 26725010, 29845934, 33961781]; LCK (IntAct) [PMID 15047060]; LCP2 (BioGRID) [PMID 21988832]; LCTL (IntAct) [PMID 26184334]; LGALS9 (BioGRID) [PMID 31995728]; LGSN (IntAct) [PMID 23986595]; LIN28A (IntAct/BioGRID) [PMID 24981860, 33961781, 34816099]; LIN28B (IntAct/BioGRID) [PMID 23986595, 33961781]; LLPH (BioGRID) [PMID 33961781]; LMAN1 (BioGRID) [PMID 22939629]; LMNA (BioGRID) [PMID 25948554]; LRPPRC (IntAct) [PMID 15047060, 28892042]; LRRC59 (IntAct/BioGRID) [PMID 23986595, 25497084, 32788342]; LRRK2 (IntAct/BioGRID) [PMID 31046837]; LSM12 (IntAct) [PMID 26184334].
YBX1 interacts with LSM14A (IntAct/BioGRID) [PMID 26184334, 35271311]; LSM14B (IntAct/BioGRID) [PMID 26184334, 35271311]; LSM2 (IntAct) [PMID 26184334]; LSM3 (IntAct/BioGRID) [PMID 22365833, 23986595]; LTV1 (IntAct) [PMID 25497084]; LUC7L (BIND) [PMID 15750632]; LYAR (IntAct) [PMID 23986595]; MACROD1 (BioGRID) [PMID 25735744]; MAEL (BioGRID) [PMID 24189637]; MAGEB2 (BioGRID) [PMID 33961781]; MAGEL2 (BioGRID) [PMID 34265304]; MAGOH (IntAct/BioGRID) [PMID 23084401]; MALSU1 (IntAct) [PMID 28892042]; MAP2 (BioGRID) [PMID 22863883]; MAP3K14 (IntAct) [PMID 14743216]; MAP4 (IntAct) [PMID 23986595]; MAP7D1 (IntAct) [PMID 25497084]; MAPK1 (IntAct/BioGRID/HPRD) [PMID 16198352]; MAPK13 (IntAct) [PMID 19135240]; MAPT (IntAct/BioGRID) [PMID 26269332, 35063084]; MATR3 (IntAct/BioGRID) [PMID 25497084, 26344197, 29511296]; MBD4 (BioGRID) [PMID 31476572]; MBL2 (IntAct) [PMID 22118625]; MCAT (IntAct) [PMID 28892042]; MCM3 (IntAct) [PMID 23986595].
YBX1 interacts with MCM5 (IntAct/BioGRID) [PMID 25497084, 26343856]; MCRIP1 (IntAct) [PMID 26184334]; MCRIP2 (IntAct) [PMID 26184334]; MDM2 (BioGRID) [PMID 35387975]; MECP2 (BioGRID) [PMID 16251272, 22615490]; MEPCE (BioGRID) [PMID 17643375, 29845934, 33961781]; METTL14 (IntAct/BioGRID) [PMID 29507755]; MICALL2 (BioGRID) [PMID 36307841]; MIEF1 (IntAct) [PMID 28892042]; MIR1-1 (BioGRID) [PMID 28431233]; MIR1-2 (BioGRID) [PMID 28431233]; MIR106A (BioGRID) [PMID 28431233]; MIR106B (BioGRID) [PMID 28431233]; MIR107 (BioGRID) [PMID 28431233]; MIR10B (BioGRID) [PMID 28431233]; MIR122 (BioGRID) [PMID 28431233]; MIR128-1 (BioGRID) [PMID 28431233]; MIR128-2 (BioGRID) [PMID 28431233]; MIR138-1 (BioGRID) [PMID 28431233]; MIR138-2 (BioGRID) [PMID 28431233]; MIR140 (BioGRID) [PMID 28431233]; MIR141 (BioGRID) [PMID 28431233]; MIR143 (BioGRID) [PMID 28431233]; MIR145 (BioGRID) [PMID 28431233]; MIR155 (BioGRID) [PMID 28431233].
YBX1 interacts with MIR15A (BioGRID) [PMID 28431233]; MIR15B (BioGRID) [PMID 28431233]; MIR16-1 (BioGRID) [PMID 28431233]; MIR16-2 (BioGRID) [PMID 28431233]; MIR17 (BioGRID) [PMID 28431233]; MIR18A (BioGRID) [PMID 28431233]; MIR18B (BioGRID) [PMID 28431233]; MIR199A1 (BioGRID) [PMID 28431233]; MIR199A2 (BioGRID) [PMID 28431233]; MIR19A (BioGRID) [PMID 28431233]; MIR19B1 (BioGRID) [PMID 28431233]; MIR19B2 (BioGRID) [PMID 28431233]; MIR200A (BioGRID) [PMID 28431233]; MIR200B (BioGRID) [PMID 28431233]; MIR200C (BioGRID) [PMID 28431233]; MIR205 (BioGRID) [PMID 28431233]; MIR206 (BioGRID) [PMID 28431233]; MIR20A (BioGRID) [PMID 28431233]; MIR20B (BioGRID) [PMID 28431233]; MIR21 (BioGRID) [PMID 28431233]; MIR214 (BioGRID) [PMID 28431233]; MIR221 (BioGRID) [PMID 28431233]; MIR222 (BioGRID) [PMID 28431233]; MIR25 (BioGRID) [PMID 28431233]; MIR29A (BioGRID) [PMID 28431233].
YBX1 interacts with MIR29B1 (BioGRID) [PMID 28431233]; MIR29B2 (BioGRID) [PMID 28431233]; MIR29C (BioGRID) [PMID 28431233]; MIR31 (BioGRID) [PMID 28431233]; MIR34A (BioGRID) [PMID 28431233]; MIR34B (BioGRID) [PMID 28431233]; MIR34C (BioGRID) [PMID 28431233]; MIR363 (BioGRID) [PMID 28431233]; MIR429 (BioGRID) [PMID 28431233]; MIR451A (BioGRID) [PMID 28431233]; MIR7-2 (BioGRID) [PMID 28431233]; MIR7-3 (BioGRID) [PMID 28431233]; MIR9-1 (BioGRID) [PMID 28431233]; MIR9-2 (BioGRID) [PMID 28431233]; MIR9-3 (BioGRID) [PMID 28431233]; MIR92A1 (BioGRID) [PMID 28431233]; MIR92A2 (BioGRID) [PMID 28431233]; MIR93 (BioGRID) [PMID 28431233]; MIR98 (BioGRID) [PMID 28431233]; MIRLET7A1 (BioGRID) [PMID 28431233]; MIRLET7A2 (BioGRID) [PMID 28431233]; MIRLET7A3 (BioGRID) [PMID 28431233]; MIRLET7B (BioGRID) [PMID 28431233]; MIRLET7C (BioGRID) [PMID 28431233]; MIRLET7D (BioGRID) [PMID 28431233].
YBX1 interacts with MIRLET7E (BioGRID) [PMID 28431233]; MIRLET7F1 (BioGRID) [PMID 28431233]; MIRLET7F2 (BioGRID) [PMID 28431233]; MIRLET7G (BioGRID) [PMID 28431233]; MIRLET7I (BioGRID) [PMID 28431233]; MKRN1 (BioGRID) [PMID 31640799, 33961781]; MME (IntAct) [PMID 15047060]; MMP2 (BIND) [PMID 15750632]; MOB1A (IntAct) [PMID 21849455]; MOGS (IntAct) [PMID 22118625]; MOV10 (IntAct) [PMID 23986595, 25497084]; MPG (BIND) [PMID 15750632]; MRM3 (IntAct) [PMID 28892042]; MRPL1 (IntAct/BioGRID) [PMID 22118625, 33961781, 35271311]; MRPL10 (BioGRID) [PMID 33961781]; MRPL11 (BioGRID) [PMID 33961781]; MRPL12 (IntAct/BioGRID) [PMID 22118625, 33961781]; MRPL13 (IntAct/BioGRID) [PMID 22118625, 33961781]; MRPL15 (IntAct/BioGRID) [PMID 22118625, 33961781]; MRPL16 (IntAct/BioGRID) [PMID 22118625, 33961781]; MRPL17 (IntAct/BioGRID) [PMID 24981860, 33961781]; MRPL18 (IntAct/BioGRID) [PMID 24981860, 33961781]; MRPL19 (IntAct/BioGRID) [PMID 22118625, 24981860, 33961781]; MRPL2 (IntAct/BioGRID) [PMID 22118625, 33961781]; MRPL20 (IntAct/BioGRID) [PMID 22118625, 33961781, 35271311].
YBX1 interacts with MRPL21 (IntAct/BioGRID) [PMID 24981860, 33961781]; MRPL22 (BioGRID) [PMID 33961781]; MRPL23 (IntAct/BioGRID) [PMID 22118625, 33961781]; MRPL24 (BioGRID) [PMID 33961781]; MRPL27 (IntAct/BioGRID) [PMID 22118625, 33961781, 35271311]; MRPL28 (BioGRID) [PMID 33961781]; MRPL3 (IntAct/BioGRID) [PMID 22118625, 33961781, 35271311]; MRPL30 (IntAct/BioGRID) [PMID 24981860, 33961781]; MRPL32 (BioGRID) [PMID 33961781]; MRPL33 (BioGRID) [PMID 33961781]; MRPL37 (IntAct/BioGRID) [PMID 22118625, 33961781]; MRPL38 (IntAct/BioGRID) [PMID 22118625, 33961781]; MRPL39 (BioGRID) [PMID 33961781]; MRPL4 (BioGRID) [PMID 33961781]; MRPL40 (IntAct/BioGRID) [PMID 22118625, 33961781]; MRPL41 (BioGRID) [PMID 33961781]; MRPL42 (BioGRID) [PMID 33961781, 35271311]; MRPL43 (IntAct) [PMID 22118625]; MRPL44 (IntAct/BioGRID) [PMID 22118625, 33961781]; MRPL45 (BioGRID) [PMID 33961781]; MRPL47 (BioGRID) [PMID 33961781]; MRPL48 (IntAct) [PMID 22118625]; MRPL49 (IntAct/BioGRID) [PMID 22118625, 33961781]; MRPL50 (BioGRID) [PMID 33961781]; MRPL51 (BioGRID) [PMID 33961781].
YBX1 interacts with MRPL52 (BioGRID) [PMID 33961781]; MRPL53 (IntAct) [PMID 22118625]; MRPL57 (BioGRID) [PMID 33961781]; MRPL58 (BioGRID) [PMID 33961781]; MRPL9 (IntAct/BioGRID) [PMID 22118625, 33961781]; MRPS10 (BioGRID) [PMID 33961781]; MRPS11 (BioGRID) [PMID 33961781]; MRPS14 (IntAct) [PMID 22118625]; MRPS17 (BioGRID) [PMID 33961781]; MRPS18A (BioGRID) [PMID 33961781]; MRPS18B (BioGRID) [PMID 33961781]; MRPS18C (BioGRID) [PMID 33961781]; MRPS2 (BioGRID) [PMID 33961781]; MRPS21 (BioGRID) [PMID 33961781]; MRPS22 (IntAct/BioGRID) [PMID 22118625, 33961781, 35271311]; MRPS24 (BioGRID) [PMID 33961781]; MRPS25 (BioGRID) [PMID 33961781]; MRPS27 (IntAct/BioGRID) [PMID 22118625, 33961781]; MRPS28 (IntAct/BioGRID) [PMID 22118625, 33961781]; MRPS30 (BioGRID) [PMID 33961781]; MRPS31 (IntAct/BioGRID) [PMID 22118625, 33961781]; MRPS33 (BioGRID) [PMID 33961781]; MRPS34 (BioGRID) [PMID 33961781]; MRPS5 (IntAct/BioGRID) [PMID 22118625, 33961781]; MRPS7 (IntAct/BioGRID) [PMID 22118625, 33961781].
YBX1 interacts with MRPS9 (BioGRID) [PMID 33961781]; MT2A (BIND) [PMID 15750632]; MT3 (BIND) [PMID 15750632]; MTDH (BioGRID) [PMID 22199357]; MTERF3 (IntAct/BioGRID) [PMID 28892042, 33961781]; MTERF4 (IntAct) [PMID 28892042]; MTG2 (IntAct) [PMID 28892042]; MTHFD1 (BioGRID) [PMID 35831314]; MTREX (BioGRID) [PMID 26344197]; MVP (BIND) [PMID 15750632]; MYBBP1A (BioGRID) [PMID 33961781]; MYC (IntAct/BioGRID) [PMID 17967896, 21150319, 29467282, 35013218, 36424410]; MYCN (BioGRID) [PMID 17967896, 35013218]; MYH4 (IntAct) [PMID 26184334]; MYL12A (IntAct) [PMID 15047060]; MYL6 (IntAct) [PMID 15047060]; MYZAP (HPRD) [PMID 16055720]; NACA (IntAct) [PMID 25497084]; NAPA (IntAct) [PMID 28877994]; NAPG (IntAct) [PMID 28877994]; NBR1 (BioGRID) [PMID 33545068]; NCAPD3 (IntAct) [PMID 29028794]; NCBP1 (IntAct/BioGRID) [PMID 25497084, 32960270, 35831314]; NCBP2 (IntAct) [PMID 32960270]; NCBP3 (IntAct) [PMID 32960270].